# rno-miR-3569

Organism: Rattus norvegicus
Source: miRDB v6.0
Method: targets predicted by MirTarget, scored from 50 to 100; a score above 80 is most likely real

Predicted targets, score 80 to 90 (26):
Lias Nipsnap3b Lrrc47 Henmt1 Nars1 Ugdh Tspan3 Pard6b Psme4 Nkiras2 Cd8a Elapor2 Ctnnd1 Dpp3 Gabpa Senp6 Ergic3 Ucp2 Bcl6 Cnot8 Nova1 Peak1 Ppt2 Gabarapl2 Copb1
Sypl2

Predicted targets, score 90 to 100 (9):
Cdip1, Ednrb, Insr, Mapk4, Mdh1b, Msl1, Nipa2, Rfk, Shisa7
